Organism: Homo sapiens
Source: ChEA3 tissue library, endocrine glands
Content: genes co-expressed with the factor in samples of this tissue

Co-expressed genes (300):
MTND4LP30 ZNF793 DAND5 ZNF3 SFXN5 MTATP6P2 CTD-2521M24.4 DRAXIN METTL2A LRRC69 ZNF333 SHOX ZNF835 HINFP C5orf63 ZNF280B CCR4 H2BC26 PCDHB1 MTCO1P40 HS3ST1 TMEM266 NEK5 ALG9 FANCD2
SOX11 RP5-994D16.11 AL645728.1 FPR2 RP11-613M5.2 MRPS23 GPM6A MED19 INPP5F SLC13A5 PAQR8 NPM1P40 NIBAN3 SEZ6 PTGR3 ZNF788P RP11-407P2.1 RP11-1081K18.1 KCNJ6 RP11-65E10.1 CYP2C58P NEUROD2 CTC-788C1.2 RP5-1046G13.2 MTND3P17
KCNJ3 DEFB107B OR4P4 CTD-2542C24.9 HNRNPDLP3 RP11-443B9.1 RP13-213K19.1 RP11-496B10.1 MTCO1P2 RP11-1037D22.1 RPS26P5 OR2AS2P OR7E97P RP11-500M10.1 OR4A42P RP11-134N8.2 AC000111.5 ZNF70P1 POM121L13P RP11-221H10.1 AP000351.4 CTA-125H2.3 AC005178.1 MARK2P10 OR4A18P
RP11-814M22.2 PRSS58 RP11-87N24.1 RP5-859I17.2 AC004987.10 AC073465.2 OR52E3P RP11-24P24.1 AC083939.1 IGKV3-31 MTND6P14 RP1-281E18.1 RP1-91N13.1 RP11-932O9.3 CTA-21C21.1 RP1-203C2.2 OR4T1P DUXAP6 COX6B1P7 OR4C13 RP11-627K11.5 RPL36P1 RP11-25P11.2 RP11-228O6.2 RBM22P12
OR1A1 CTD-2005D20.1 HMGB3P16 OR7A11P SLC20A1P2 CTD-2127O16.2 FTHL17 CLUHP11 AC019185.3 KRT128P PRR20A PRR20B PRR20D PRR20E AC092578.1 AZU1P1 OR10C1 PRAMEF32P RP11-286H14.2 H4C7 RP11-810F22.1 VN1R25P AC063976.2 RP3-437C15.2 OR51P1P
APOOP3 OR4A13P RP11-135M8__A.1 PCNPP2 RP11-557C9.3 CTC-661I16.2 MTCYBP31 RP11-1277H1.3 RP11-346K17.3 DEFB107A MTND6P11 AC008173.1 RP11-138C24.2 OR51H2P AP000350.7 KRTAP3-4P PIGFP3 RP11-248B24.5 TXNP7 OR4Q2 CYCSP30 RP11-280K24.6 RP11-56P9.8 KRTAP19-4 OR4C50P
RP11-360K13.2 RP11-303G3.10 CYP46A4P EXOGP1 MTCO2P6 AF003529.2 RP4-591B8.3 RP11-529A4.16 PIGPP2 MRPL57P7 RP11-341A22.1 RP11-134C1.1 KB-288A10.17 RP11-738O11.9 RP11-170L9.1 RP4-730D4.1 OR5BE1P RP11-197O8.1 LL0XNC01-177E8.2 RP11-441A11.1 RP11-568A7.1 SRGNP1 AP000358.5 RPS29P28 RP11-107P7.1
OR4X1 AC236040.1 OR5AS1 RP3-455E7.1 MTND1P26 MRPL32P1 SKA1 VN1R4 DUTP4 TOMM22P1 UBE2V1P7 CFTRP3 CH507-236L23.4 KRT43P CTD-2011G17.1 RP11-215H18.5 HMGN1P32 LLNLF-191E4.2 MTND2P25 OR8U8 OR4A48P RP11-116O11.2 TRIM60P9Y ARAFP2 OR4C11
RP11-74M13.6 DRAXINP1 RP11-174C7.1 CYCSP44 MTCO3P4 RP11-348M3.6 RP11-485B17.12 RP11-75N20.2 RP11-796L2.1 UBE2Q2P8 LCE3E CT47A11 RP11-359P18.5 OR13Z3P OR5BN2P BTBD7P2 OR4C10P AP1B1P2 SNRPGP13 RP11-484M3.5 RP11-460E7.9 CRIPTOP1 OR2G2 COX6CP4 CU104787.1
RP11-508N22.11 RP11-805L22.1 RP11-696N14.3 FBP2P1 RP11-488I4.2 CH17-232I21.1 RPS29P26 BTG3P1 RP11-11L12.2 RP11-622A1.1 RP5-1004I9.2 RP3-357I16.1 RP11-149P14.1 AARS1P1 RP11-715F10.6 RP11-893G17.4 RP11-856M7.8 RP11-960H2.2 CARS1P2 KRTAP2-5P RP11-1299A16.1 RP11-248E9.4 TRAPPC2P5 SNRPGP11 FTLP18
RP3-354N19.1 RP11-657G5.2 RP1-107N3.2 ELK1P1 AC005609.2 DEFB108D OR5AC2 PAXBP1P1 PGAM1P13 RCC2P2 RP1-300I2.3 RP11-167H9.1 RP11-350G8.4 RP11-402G3.6 RP11-402P6.6 RP11-432M8.14 RP13-34L8.7 RP13-359K18.1 SLC2A13P1 PYY3 RP11-362M19.1 RP11-161P17.2 AC098817.5 RP11-598F17.2 UBE2V1P4
RP11-388E23.4 RP11-33E15.1 RP11-617O8.1 RP1-321E8.4 SNRPGP19 RP11-529A4.5 RP11-79J24.1 AC079987.2 AC151960.1 RP11-12P19.2 MTND6P8 ELL2P4 AC005741.2 AC023274.4 COX6CP8 IGHD3OR15-3A IGHD3OR15-3B LA16C-17H1.3 AC008984.5 CTC-461H2.3 DEFA11P FABP12P1 IGHVII-65-1 KRTAP9-3 PTP4A1P5

Transcription factor: ZNF283 (zinc finger protein 283)
